syndromic microphthalmia 16
Homo sapiens, Alliance of Genome Resources disease annotations

An isolated microphthalmia that is characterized by bilateral severe microphthalmia or anophthalmia with variable presence of midline defects, including cleft lip and palate, absence of frontal and/or sphenoidal sinuses, and absent pituitary gland and that has material basis in compound heterozygous mutation in the RAX gene on chromosome 18q21.

Identifier: DOID:0060842
Synonyms: isolated microphthalmia 3; MCOP3; RAX-related condition
Parent terms: is a autosomal recessive disease; is a syndromic microphthalmia; is a isolated microphthalmia
Evidence codes: IAGP association of genotype and phenotype

Associated genes (1):
- RAX (retina and anterior neural fold homeobox): implicated, IAGP
